Disease: hyperplastic polyposis syndrome
Species: Homo sapiens
Database: GenCC gene-disease validity submissions
Identifier: MONDO:0015524

Genes (1):
- RNF43 (ring finger protein 43): supportive (autosomal dominant, Orphanet) PMID:27081527
